Activation of the pre-replicative complex
Rattus norvegicus, Reactome, Enrichment Map gene sets

Identifier: 10183693
Note: members projected from human orthologs

Genes (30):
- Pola1 (DNA polymerase alpha 1, catalytic subunit)
- Pola2 (DNA polymerase alpha 2, accessory subunit)
- Pole (DNA polymerase epsilon, catalytic subunit)
- Orc6 (origin recognition complex, subunit 6)
- Cdc6 (cell division cycle 6)
- Gmnn (geminin, DNA replication inhibitor)
- Prim1 (DNA primase subunit 1)
- Mcm10 (minichromosome maintenance 10 replication initiation factor)
- Mcm8 (minichromosome maintenance 8 homologous recombination repair factor)
- Cdt1 (chromatin licensing and DNA replication factor 1)
- Orc5 (origin recognition complex, subunit 5)
- Rpa3 (replication protein A3)
- Orc4 (origin recognition complex, subunit 4)
- Mcm4 (minichromosome maintenance complex component 4)
- Orc2 (origin recognition complex, subunit 2)
- Mcm7 (minichromosome maintenance complex component 7)
- Orc1 (origin recognition complex, subunit 1)
- Mcm2 (minichromosome maintenance complex component 2)
- Rpa1 (replication protein A1)
- Mcm3 (minichromosome maintenance complex component 3)
- Dbf4 (DBF4-CDC7 kinase regulatory subunit)
- Cdc7 (cell division cycle 7)
- Mcm5 (minichromosome maintenance complex component 5)
- Pole4 (DNA polymerase epsilon 4, accessory subunit)
- Cdk2 (cyclin dependent kinase 2)
- Pole2 (DNA polymerase epsilon 2, accessory subunit)
- Rpa2 (replication protein A2)
- Orc3 (origin recognition complex, subunit 3)
- Prim2 (DNA primase subunit 2)
- Pole3 (DNA polymerase epsilon 3, accessory subunit)
